GO term: MSL complex
Organism: Mus musculus
Source: Gene Ontology annotations
Aspect: cellular component
Evidence codes: IBA biological aspect of ancestor; IDA direct assay; IEA electronic annotation; IMP mutant phenotype; ISO sequence orthology; ISS sequence or structural similarity
A histone acetyltransferase complex that catalyzes the acetylation of a histone H4 lysine residue at position 16. In human, it contains the catalytic subunit MOF, and MSL1, MSL2 and MSL3.
Identifier: GO:0072487
Parent terms: is a H4 histone acetyltransferase complex

Genes annotated directly (5):
- Msl2 (MSL complex subunit 2): part of, IDA PMID:24842875; IMP PMID:38030723; IEA; ISS; 2 more
- Msl3l2 (MSL3 like 2): part of, IBA; ISO
- Msl1 (male specific lethal 1): part of, IMP PMID:23523075; IDA PMID:24842875; IEA; ISS; 2 more
- Msl3 (MSL complex subunit 3): part of, IDA PMID:24842875; ISS; IBA; IEA; 1 more
- Kat8 (K(lysine) acetyltransferase 8): part of, IMP PMID:23523075; IDA PMID:24842875; IDA PMID:24898753; IBA; 2 more
